Organism: Homo sapiens
Source: Enrichr library BioPlex 2017
Set type: proteins that physically interact with the named protein or belong to its complex
Resource: http://bioplex.hms.harvard.edu/

Genes (32):
- ANKRD13C (ankyrin repeat domain 13C)
- ATP2A3 (ATPase sarcoplasmic/endoplasmic reticulum Ca2+ transporting 3)
- C2CD2L (C2CD2 like)
- DNAJC18 (DnaJ heat shock protein family (Hsp40) member C18)
- ENTREP3 (endosomal transmembrane epsin interactor 3)
- EPHX1 (epoxide hydrolase 1)
- FIGNL1 (fidgetin like 1)
- FNTB (farnesyltransferase, CAAX box, subunit beta)
- GOLIM4 (golgi integral membrane protein 4)
- HMGCR (3-hydroxy-3-methylglutaryl-CoA reductase)
- JPH1 (junctophilin 1)
- KCNB2 (potassium voltage-gated channel subfamily B member 2)
- KCNQ5 (potassium voltage-gated channel subfamily Q member 5)
- LTAP1 (lipid transport auxiliary protein 1)
- PDE3B (phosphodiesterase 3B)
- PDZD8 (PDZ domain containing 8)
- PIGA (phosphatidylinositol glycan anchor biosynthesis class A)
- PLD6 (phospholipase D family member 6)
- PNPLA6 (patatin like domain 6, lysophospholipase)
- REEP4 (receptor accessory protein 4)
- RETSAT (retinol saturase)
- RHBDF2 (rhomboid 5 homolog 2)
- ST7L (suppression of tumorigenicity 7 like)
- SUCO (SUN domain containing ossification factor)
- SUN1 (Sad1 and UNC84 domain containing 1)
- TAOK2 (TAO kinase 2)
- TAPT1 (transmembrane anterior posterior transformation 1)
- TYW1 (tRNA-yW synthesizing protein 1 homolog)
- UBB (ubiquitin B)
- UPK3BL1 (uroplakin 3B like 1)
- VANGL2 (VANGL planar cell polarity protein 2)
- ZDHHC9 (zDHHC palmitoyltransferase 9)

Gene list: KCNS3
